Organism: Homo sapiens
Source: Probes & Drugs

Targets (4):
- AMPC: biochemical pActivity 6.15
- FTL (ferritin light chain): biochemical pActivity 4.3
- HTT (huntingtin): biochemical pActivity 6.05
- TDP1 (tyrosyl-DNA phosphodiesterase 1): biochemical pActivity 4.0

Compound: PD228638
